# STAT3 (signal transducer and activator of transcription 3)

Organism: Homo sapiens
Source: ChEA3 tissue library, other lower GI
Content: genes co-expressed with the factor in samples of this tissue

Co-expressed genes (300):
TLN1, FLNA, STAB1, WDR1, GOLGA3, COL4A1, HSPG2, ETS2, STAT5B, SPTAN1, NFKBIZ, CTNNA1, ASS1, FLNB, UBC, COL4A2, SYNPO2, HERC2, SURF4, ACTG1, FCGBP, CD163L1, A2M, MYO9B, MCAM,
CASP5, GTPBP1, DMBT1, C3, PLEKHO2, GRB2, SPTBN1, GCN1, TMBIM1, FLII, ATP10B, TAGLN, HTT, RTEL1P1, TRAPPC10, FOXK1, EIF4G1, STOM, CSF1R, ZZEF1, CTSB, COL15A1, DES, TBC1D1, PLEC,
COPA, KIF3B, CYFIP1, NFKB1, MACROH2A1, LPP, PI4KA, VCP, DOCK2, ENO1, H2AC18, ILRUN, KLF13, FLNC, TGFBR2, INPP5D, PRPF8, KMT2D, STAT5A, INSR, SVIL, CORO1C, CSRP1, TAC1, EEF2,
ADAM19, CAP1, RAPGEF1, DYNC1H1, RP5-1009N12.1, IL4R, ITGA5, PSAP, PGK1, PTPRE, JOSD1, CERK, PLEKHB2, ACTG2, CTDSP2, IRF1, SMAP2, PIEZO1, TRRAP, CD93, SOCS3, JAK3, SLCO2B1, ASXL1, AKNA,
KHNYN, TPM1, TMBIM6, UBE3C, POLG, IGF2R, ZFYVE26, ITPR3, ADD1, SEC24C, PFKFB3, TNFRSF1B, FERMT3, DUSP3, IFNGR2, SBNO2, WDFY4, PREX1, PRRC2B, SMG5, ITPR1, CTC-435M10.3, CRKL, PTTG1IP, CPXM2,
CORO2A, DENND3, MYH9, ABR, TNFAIP3, FOSL2, ADAR, FGD3, SORBS1, PECAM1, BLTP2, H2BC12L, SNRPFP1, PLEKHM1P1, RARRES1, DUOX2, RREB1, RASSF5, IL10RA, AD000091.3, VEGFA, ARAP1, MAN2B1, TNS1, MARCKSL1P1,
CLDN2, DDB1, ANXA6, HNRNPL, LRP10, COL6A5, EPPK1, MLXIP, MTHFR, EEF1A1P6, GLUL, RP4-641G12.4, DIDO1, ZC3H7B, NACC2, HCRTR1, MYLK, ESYT2, NCOA7, DPYSL3, XPNPEP1, MADD, MGAT4A, CLSTN3, MFN2,
VASP, SNRNP200, WWP2, LCP1, GBF1, ALDH1B1, NDRG1, SUPT6H, NBEAL2, NEK2P4, ARHGEF11, SBF1, MAPKAPK2, HCK, CPT1A, LRP1, PTK2B, ALOX5, CEACAM16, BHLHE40, HDLBP, GNS, ACTA2, ATP5F1A, B4GALT5,
KREMEN1, RGS1, IRF9, RP11-848G14.5, HNRNPF, PHC2, FARP2, ADAMDEC1, KDM3B, DHX38, KIAA1671, GIMAP1-GIMAP5, KIAA0513, SQOR, DOCK8, ALDOA, RRBP1, VWFP1, SLMAP, ITGB2, DNAH1, TEP1, NOTCH1, STK40, PIK3R5,
LGMN, NFKBIA, PIM1, TRIB1, RIPK1, BRD1, MSRB3, TRIO, ATP6V1B2, PHRF1, H6PD, ALKBH5, PLAC8, HYOU1, PIK3C2B, RP11-1415C14.3, PPP1R12B, HSD3B2, LYN, EHBP1L1, SMCR8, LASP1, RNF213, CTTN, WBP1L,
PGS1, EDEM1, PTPRF, THBS1, MYH11, EEF1A1, PPARA, ARHGAP9, MTA2, PPP1R16B, NPLOC4, RAF1, ARHGAP4, IQCJ-SCHIP1, CYTIP, CFB, C4A, P4HB, CNN1, ZDHHC3, EPHB2, CHTF8, ARHGEF10L, HSD3BP2, PCSK1,
ITGA7, CTSS, KDM5C, OLFM4, AOAH, MAN2C1, MAPK14, ATP5F1EP2, HLA-E, PLLP, PSEN1, COPG1, MAU2, ABHD2, ACLY, TTC39B, RASSF3, MYO18A, AMBRA1, VSIR, SYK, HKDC1, NR1H4, ATP6V0A1, CYTH1
